Kinase: CDKL1 (cyclin dependent kinase like 1)
Species: Homo sapiens
Database: KEA3, mentha library
Content: binding partners from mentha

Interacting proteins (11):
- ANKRD28 (ankyrin repeat domain 28)
- CDC37 (cell division cycle 37, HSP90 cochaperone)
- CDKL4 (cyclin dependent kinase like 4)
- EDIL3 (EGF like and discoidin domains 3)
- FKBP5 (FKBP prolyl isomerase 5)
- FOXR1 (forkhead box R1)
- KATNBL1 (katanin regulatory subunit B1 like 1)
- PSMB5 (proteasome 20S subunit beta 5)
- SIRT1 (sirtuin 1)
- SUPT5H (SPT5 homolog, DSIF elongation factor subunit)
- TRIP6 (thyroid hormone receptor interactor 6)
